Disease: polycystic kidney disease 2
Species: Drosophila melanogaster
Database: Alliance of Genome Resources disease annotations
Description: A autosomal dominant polycystic kidney disease that has material basis in autosomal dominant inheritance of mutation in the PKD2 gene on chromosome 4q22.1.
Identifier: DOID:0110859
Synonyms: adult polycystic kidney disease type 2; adult polycystic kidney disease, type II; APKD2; PKD2; polycystic kidney disease, type 2; polycystic kidney, type 2 autosomal dominant disease
Parent terms: is a autosomal dominant polycystic kidney disease
Evidence codes: IEA electronic annotation

Associated genes (1):
- Pkd2 (Polycystic kidney disease 2): implicated, CEA (P{Pkd2<D627V.t1kb>}unspecified) PMID:21625494 | implicated via orthology, IEA based on PKD2 (Hsa), Pkd2 (Mmu)
